# prepulse inhibition

Organism: Sus scrofa
Source: Gene Ontology annotations
Aspect: biological process
Evidence codes: IEA electronic annotation

The process in which a startle magnitude is reduced when the startling stimulus is preceded by a low-intensity prepulse.

Genes annotated directly (1):
- DRD3 (dopamine receptor D3): involved in, IEA

Identifier: GO:0060134
Synonyms: pre-pulse inhibition
Parent terms: is a negative regulation of response to external stimulus; part of startle response
